# regulation of synaptic assembly at neuromuscular junction

Organism: Rattus norvegicus
Source: Gene Ontology annotations
Aspect: biological process
Evidence codes: IBA biological aspect of ancestor; IEA electronic annotation; ISO sequence orthology; ISS sequence or structural similarity

Any process that modulates the frequency, rate or extent of synaptic assembly at neuromuscular junctions.

Genes annotated directly (7):
- Musk (muscle associated receptor tyrosine kinase): acts upstream of or within, ISO | involved in, ISS; IEA
- Six1 (SIX homeobox 1): acts upstream of or within, ISO
- Colq (collagen like tail subunit of asymmetric acetylcholinesterase): acts upstream of or within, ISO
- Six4 (SIX homeobox 4): acts upstream of or within, ISO
- Lin7a (lin-7 cell polarity scaffold A): involved in, IBA
- Lin7c (lin-7 cell polarity scaffold C): involved in, IBA
- Lin7b (lin-7 cell polarity scaffold B): involved in, IBA

Further genes annotated to more specific terms (2):
Agrn, Gsk3b

Identifier: GO:0008582
Parent terms: is a regulation of developmental growth; is a regulation of synapse assembly; is a regulation of neuromuscular junction development
Regulates: regulates synaptic assembly at neuromuscular junction
Child terms with annotated genes: negative regulation of synaptic assembly at neuromuscular junction (1); positive regulation of synaptic assembly at neuromuscular junction (3)
